primary ciliary dyskinesia 53
Rattus norvegicus, Alliance of Genome Resources disease annotations

A primary ciliary dyskinesia characterized by randomization of the left-right body asymmetry and respiratory symptoms that has material basis in homozygous mutation in the CLXN gene on chromosome 8q11.

Identifier: DOID:0070766
Synonyms: CILD53
Parent terms: is a autosomal recessive disease; is a primary ciliary dyskinesia
Evidence codes: IEA electronic annotation

Associated genes (1):
- Clxn (calaxin): implicated via orthology, IEA based on CLXN (Hsa)
